Set: abnormality of circulating cortisol level
Species: Homo sapiens
Database: Harmonizome dataset GWASdb SNP-Phenotype Associations
Description: An abnormality of the concentration of cortisol in the blood. (Human Phenotype Ontology, HP_0011731)
Link: http://jjwanglab.org/gwasdb/gwasdb2/gwasdb2/go_trait/HP:0011731
Set type: phenotype
Association: gene-phenotype associations by manual GWAS curation
Measurement: genetic association by data aggregation from genome-wide association and other genetic association studies

Genes (28):
MTMR10, TENM4, MOXD1, DNAH8, CREB5, ALCAM, FKBP5, FAN1, STON2, CSE1L, SLC35F2, LSM14A, PRKCA, TMEM209, ARFGEF2, ZNF343, LARGE1, TSHZ1, ARHGAP24, LTBP1, ENPP6, PHF21B, TLK1, KCNMA1, ANTXR1,
TRAPPC9, STXBP4, DYNC2LI1
